Gene set: cardiac myofibril assembly
Species: Homo sapiens
Database: Harmonizome dataset GO Biological Process Annotations 2025
Description: The process whose specific outcome is the progression of the cardiac myofibril over time, from its formation to the mature structure. A cardiac myofibril is a myofibril specific to cardiac muscle cells. (Gene Ontology, GO_0055003)
Link: http://amigo.geneontology.org/amigo/term/GO:0055003
Set type: biological process
Association: gene-biological process associations from curated gene annotations
Measurement: association by literature curation

Genes (16):
FMNL3, TCAP, MYLK3, TTR, MYL2, ADPRHL1, NEB, OBSL1, NOL6, PDGFRA, MEF2A, PDGFRB, ACTC1, CSRP3, NEBL, PROX1
